Organism: Homo sapiens
Source: ChEA3, ENCODE ChIP-seq library
Content: genes bound by the factor in one ENCODE ChIP-seq experiment

Putative targets (1831):
DTWD1 TSEN34 G6PC3 SLC30A9 TUBA4A TRIM25 SDAD1 DNPEP SMAD4 ADAM22 DIS3L2 MIX23 ZNF562 PWP1 PCNP PDXP OGT ZNF460 NUP62 FTL UTP3 LUC7L3 SCAP RBMX CLCN7
POLE2 PIEZO1 SCFD2 LNP1 MGRN1 EIF3B SLC20A2 UBE2Z PLXNB2 NSMCE1 ZNF581 PPIL4 ZNF384 ABHD15 AKAP8 PAXBP1 RBM7 IPO4 GOLT1B DOLK MIR3917 EXOC2 GLB1L SLC39A14 EXOSC6
MDP1 TFIP11 DDTL RAB11B MPPE1 XYLT2 ZNF169 RBM39 AKT1S1 SEC23IP CFHR1 KLHL12 UQCRC1 PNO1 RANBP2 NUP188 GBA1 NOB1 XKR8 BLOC1S3 NSMCE4A PHF12 ARF6 ZNF655 POLD4
RCHY1 TRNT1 RBM12B AFG1L PDHA1 CAGE1 GSTO2 ZNF321P METTL4 IMPA1 PCBP1-AS1 RPS19 THYN1 MICAL1 RPUSD4 ATP5MF RPL39 FAHD1 AKAP9 FAM86HP SDHAF1 HAX1 KDELR2 TIGD1 COPS2
PRPF31 BAX OSBPL7 EIF1AD SPHK2 ACTR6 ZPR1 GAPDHS NAF1 LY9 TNFRSF1B EIF1B-AS1 TXLNA ANAPC11 ADCK5 ADPGK CDC16 PPA2 RNF34 MIPEP BIRC6 NPM1 SLC39A6 ZDHHC21 PPM1G
RABL2B SLC25A33 CCNT1 TYW3 RFT1 RBM48 HNRNPAB TCIRG1 IBA57 PRPF40A LDB1 ERI1 TIMM10 RAD23A BCCIP TOMM22 ZNF576 CEP83 TAF5 ALDH6A1 DPY19L2P2 NOAZFP TMEM147 LRIG2 FLAD1
SIRT6 PEX6 CCT6A ANKS3 DYNC1LI1 DNAJC25 SPNS1 CHKA NANP ATG10 UTP15 ADORA2A GOLGA4 ZNHIT3 HIGD2B FLCN NIPAL3 IARS1 MRPL12 ZNF574 CRELD1 TOMM20L RPGRIP1L DHX8 POLR1F
COPS7B DCUN1D5 RSPH1 TECR LSM4 NIF3L1 NUCLEOLIN MIR4522 ISG15 DMTF1 ATP6V0D1 CPLANE2 NDUFA8 RABGGTA TSN TOMM34 KCTD5 NOP16 SLCO4A1 DCAKD RPL35 NSMCE2 FSD1L PKM NF2
ALDH4A1 STK11 EFNB1 VDAC2 ZNF555 METTL22 LINC00235 TATDN3 WASHC2EP VPS4A PCED1A PYCR2 GTF2A1 CRLF3 SPAG7 CSRP1 ST20 IGHMBP2 CC2D1A AP2B1 ANGEL1 ZC3H7B NUBP2 MTHFR TICAM1
KRTCAP2 SLC35A5 KIAA0753 NKTR SLC39A1 POGLUT1 KDM1A ADAR ZNF778 RHOT2 ESF1 SLC16A1 WASHC2A URB1 REXO2 BCHE SEPTIN2 SCAF11 RPS19BP1 PIGX LRRC40 VTI1A SBNO2 GTF3C3 PAPOLA
RAD9B LTO1 ZFP3 ANKRD27 PGAM5 RPRD1A SAT2 OGA EDF1 DNAJC24 EXD2 ERCC1 FAM24B TSPAN17 SND1 TRAPPC2L ZDBF2 SAAL1 GGCX POMZP3 UFM1 ENDOV PAFAH1B3 PPCDC PPME1
SMARCA4 GORAB TBCEL TRIM52 DNAJC9 MANF UXT CXXC4 EP400 ATL3 ZBTB17 KIF15 PPP1R15B SGSM3 RNF111 NSA2 ATP6V0E1 PLPBP UBE4A PIGG MTPAP PKN2 NAA50 SRSF1 DPY19L3
IZUMO4 TIMM17A ZNF674 SARAF SNHG12 EIF5 CCS MTR AGPS KBTBD6 ZNF33A HYAL3 RPS2 WTAP DHX58 MED20 ZFAND2A PSMC4 LIPT2 IDH3G DBI COPG1 NDUFS3 PRKRIP1 LCMT1
EEF1B2 GGACT COASY NKAP RAD23B OS9 HEATR3 MCCC1 CCDC22 TOP3B BUB1 ZNF263 ZNF691 ALG3 SEPTIN7 SPTSSA WDR77 XRRA1 WSB1 POP4 CFAP263 MELTF-AS1 MCM6 ARHGAP30 MZB1
PQBP1 ATG9A CLK1 FAU RPS28 PTRH1 WASHC4 USP39 SRBD1 MAP4K5 MIF MRPL45 SNRPA NICN1 CHTF8 PRKAB1 EDC4 HSF1 GMCL1 DPH1 NXT1 NCDN MIR320A B2M CCDC7
INSIG1 NAE1 CLPX METTL2A CD79B ERI3 BUD13 DRC3 FLYWCH2 MAP4K1 PRKAA1 POLR3C DIMT1 ZNF79 POLR3E MIR4754 SLC29A2 ABCA11P CCDC137 POLR3G RNF144B VPS53 RNASEH1 XRCC6 INPP5E
SLC7A5 RGS5 COPS4 CAMSAP2 ULK3 SRP68 SYNGR2 MDM2 DCAF8 NLN TM2D3 WDR53 HADHA MORC3 TRMT6 PXMP4 TMEM132A ZNF785 ZFYVE27 ZNF862 SLC4A2 PRP4K TMEM170A RAB14 ARHGAP10
BIRC5 NOL6 MIS18BP1 POLR2K RRP8 UTP4 ATP5F1D PHLDA3 TMEM14B MRPL9 WDR75 LRRC27 EIF1B PPAT CCT3 UTP20 WDR45 MYNN ATP5MG OTUB1 APBA3 MAF1 PAK1IP1 EFCAB14 PARG
SLC30A5 ERICH1 TINF2 TFB2M TCEA1 BCKDHA BOLA1 PHB2 TRMT61B CPNE8 SSB SRRM2 NOM1 XPO1 PGBD2 GSTCD TBC1D17 IMPDH2 CLTC OBI1 MRPL43 NEURL2 ZNF428 ZNF23 VCPIP1
GPX4 TRIM59 ZNF527 ZNF575 SLC39A11 GLRX3 GNPTG ACOX3 MRPS23 PPARGC1B MZT1 BRIX1 EIF3I TMEM70 MILIP CCDC142 ABCA7 GTPBP8 MCMBP ACSF3 DAPP1 ZNF202 HSPA9 POLE4 TYW5
COPS3 PHF21A IP6K2 RPS7 AGL PXT1 MSH3 UBE3D FBXL13 DHCR24 FPGT PTPN13 DNAJC10 BUB3 AASDH KHDC4 HSPH1 THNSL1 MON1B ZNF589 ALG8 ROPN1B MTRR FLVCR1 DCAF1
SARNP ZMYM2 OXSM SNX5 ACAT1 NUDT16 HAUS5 COL6A4P1 ZNF613 RFXANK TMEM39A THAP6 PPP4R3A POLR3F CTU1 CCDC43 DPY30 AUP1 ZNF786 HERC5 TEX10 ZNF557 KIAA1143 ATP5MC1 CAPNS1
AKAP1 JRK REV1 CHP1 INTS1 COIL RBM27 METTL9 OSBP NR1H2 AURKB LIG3 DDB1 TMEM203 ETFA TSEN2 HDHD5-AS1 GUSB ZNF18 TRPM7 PUS7 HNRNPR ZNF850 CTNNBL1 CDC37L1
ILF2 CR2 NEMF PTPN11 COPS6 ACAD9 PNPT1 MRPL42 ZW10 CRLS1 RNF25 RAD52 HCFC1R1 ZC3HAV1L SKP1 NUP133 DDX19B PTRH2 NDOR1 DVL2 MCM3AP-AS1 CHMP3 ALCAM CHMP2A VCL
BOLA3-DT GYS1 ZCWPW1 DCAF10 RRM1 RBM10 ZNF8 NSL1 HSD17B7 AATF SERBP1 GATC KEAP1 ANO6 GRIK4 PRKX DPAGT1 GNPAT SPTY2D1 CRBN DDX19A ACTL6A COX7A2L CCNB2 MTAP
DERL3 MIR4519 ACTG1 MINDY2 HERPUD1 HNRNPA1L2 HPS1 NOC4L DNAJC30 ERP44 RFC2 HAUS2 GTPBP10 CAMLG HGS DCDC1 SYNJ2 FEN1 ALG5 SRRT CIAO2B GLRX5 TOB2 JPX BDP1
EMC3 PDZD7 ZNF354B MGA NUP85 TSC1 TBK1 TMED3 EIF5A TPK1 PPP3CC ATP13A1 KPNA4 FLT3LG POLR1E SIVA1 INTS10 DNAJC27 MPI DYNC2I1 FAM90A1 MIR3652 BNIP1 IST1 PTPDC1
DOLPP1 NTHL1 RBM28 BMS1 GNB2 FRA10AC1 ODAD3 B3GAT3 ATIC ZNF26 TTC21A MRPL15 QRSL1 NUDCD3 DDX39B POLR3K GCN1 TRA2A TAF1C AGGF1 SUPT3H IQGAP2 KIAA1586 ANKIB1 PARD6A
SMG5 AGPAT5 PXK ATPAF2 RNF6 MPDU1 POLR2C PDE8A GCHFR BRD3OS IFNAR1 SPIN3 MAEA SNORA50C CPSF1 TRNAU1AP MRPS14 AKR1A1 RSL24D1 VPS28 TBCB CNST PSMD11 OCEL1 ZNF615
MIR718 PPP2R5A CCNJ TOMM40 HEXD ACD GOLGA1 BAZ1B SWI5 RBL1 DCLRE1B DSTYK GPER1 ATP5MK NOP53 HINT1 PDSS1 ZNF253 CYCS ARHGAP33 TBC1D15 PSMD1 RP2 BOLA3 NGRN
ZNF175 SERTAD1 NAA16 SERP1 ELL SUMO3 NUBP1 NUDT4 PSMA4 BRCA2 BAP1 PTPN22 ANAPC16 SIRT5 MTIF3 GEMIN5 NSUN5 NVL FTSJ1 CCDC57 KPNA2 ZNF890P FBXO42 CCAR2 SNORD74
ALKBH2 PTCD1 TXNL1 BRPF1 MTG2 RRP1 SECISBP2 XYLB NGLY1 RCOR3 RPS26 ADGRE5 SLC25A22 KLHL18 ZNF132 ZC3H15 TMEM167B ZNF408 IL2RB HERPUD2 SCARNA2 TRAFD1 HSP90AB1 STRAP PUM1
CLNS1A MAGOHB NT5C3A ZBTB20-AS1 ANAPC2 MRPS16 ACTR3 NABP2 SF3B1 SCCPDH CLASRP FANCG UGGT1 ASPSCR1 RANBP1 TRUB1 SEC61G POP7 YTHDF2 RCE1 KLF13 ATG4C PACC1 ZNF547 RHBDD1
UBE3A EIF6 HSP90B1 NUP107 ENOPH1 NDUFB11 TMEM277P NDFIP2 ATXN2 ZNFX1 MIIP STX12 SUN2 FUBP3 TMX3 PRORP POLD1 PHIP SLC25A39 BLCAP CCDC24 WDR62 SAFB2 VPS33A NDUFA13
NDUFV1 HBP1 RAVER1 HEATR1 ATG5 MAX FARS2 SLC25A51 RPL10 SCNM1 GFM2 ZBTB44 DNAJA3 HAUS4 MRPL54 EIF2A NBN IFT38 KIAA0319L ARFIP2 TOR1B ZNF248 GTF2IRD2 CCNB1 CCNDBP1
PAF1 CYC1 ZNF580 FUS RIPK2 PATZ1 UBL7 ENTREP3 RPA2 GATD1 TULP3 MYL6B CENPBD1P SLC25A3 TAB1 HMGXB3 LMTK2 PPOX TLCD3A SLC25A6 PCBP2 VMP1 ABHD12 B3GALT6 EIF2B1
JPT2 CPNE1 MYCBP2 FOXRED2 NDUFAF1 L2HGDH OCIAD1 TMCO6 ZNF34 NAA38 UIMC1 NDUFAB1 NR1D1 TMEM25 NHLRC1 RBM18 SFPQ FBXL6 RAP2B PCGF5 MRPS2 SFXN4 EME1 MRM2 ERMP1
DNAJC27-AS1 RRP15 PRPF8 BTBD1 CMC1 STOML1 HSD17B11 ANP32B DNAJC19 STARD7 ELAC1 NRF1 TP53 HYCC1 TESC DNAJC25-GNG10 PLD6 VWA8 MAN2C1 MIR4515 ALDH18A1 MKRN2 IFT140 RPS27 TACO1
THRAP3 RBM12 FBXL19-AS1 B9D1 QTRT1 SMPD4 UBA2 IMMP1L WIPI2 EID2B SWSAP1 LRPPRC UPF3A LSM7 MIR3178 SEPSECS CA5BP1 ALKBH8 YRDC TMEM177 MECR PXMP2 KIF22 PIGL MIMS1
IDE KCTD20 HMOX2 PSMG3 ERF HTRA2 MRPL27 STOML2 PCYOX1L PTPMT1 EIF4B MPC1 EIF3L TNFRSF8 NUDT4B PARK7 DUSP23 SFXN3 SNAI3-AS1 ZFAT CFAP251 NCOA5 FAF1 CHCHD4 CHEK2
CHCHD2 OSGEP JAML DNTTIP2 PRR14L SF3A2 HELB URB2 ZNF449 LIPT1 INPP5B TNRC6B KIF5B MRPS33 PALB2 XTBD1 ARL16 IFIH1 CEP104 CALR3 CCDC157 NOC3L HPS4 XAB2 GDAP1
KDM4B ABCE1 CC2D1B EIF3K RPL7L1 ARMC10 JADE2 URGCP NOL10 RPS16 PPIF TMED9 DPH6 CMPK1 ZNF493 PDCD11 TMCO1 DYRK3 GOT1 CENPM PTS SLC7A6OS LEMD2 DDX46 VPS72
MORC2-AS1 RBPJ GRSF1 RPS13 ARPC1A EIF3G SNRPF TAF1A STX16 MIR4442 SIRAL1 SPCS2 IARS2 PRDX4 MTERF4 CENPW LRWD1 ZNF526 FIS1 DIAPH1 LRRC61 MOB3A CNPY2 KLHDC3 KBTBD4
BSDC1 ZNF839 SARS2 ZNF398 OPA3 BABAM2 MSMO1 CCT4 RPS29 FBXL12 GRPEL1 BNIP2 BRWD1 COX20 METTL8 GET3 SRSF5 CHD1L HCFC2 TTC13 GEMIN7 RPS9 TM9SF4 LIG4 PGBD4
SF3B2 ZBTB37 ACCS SDHD P4HA1 H2AC18 UTP6 STX16-NPEPL1 AURKAIP1 SACK1D DDX5 ARRB1 ITGB3BP SLC19A1 MRPS17 SNHG11 ZBTB33 IPO13 UBAP2 MEPCE PPA1 BBS4 MSTO2P ERCC3 GPAM
NFE2L2 SLC25A43 PWWP2A BBS1 TRIM44 RFTN1 HNRNPUL2 ELP3 WRAP53 PIN4 USP1 YDJC PAN2 CLCN6 REXO4 THSD1P1 SLC12A2-DT NAA30 PCNA-AS1 TANGO6 ZC3H3 MRPS31 SUMF1 FASTKD1 RSRC1
VAV2 EBLN3P PCID2 MRPS21 TIMM10B AMPD2 ZFAS1 ABHD17B DNAJC16 ZNF250 SLC25A40 NOP10 TBC1D13 STK16 PPCS CYP51A1 PEMT PRPF38B HSPA4 CDK6 PPID HMGB2 DDX41 MRPS27 ATP5MF-PTCD1
HSF2 PSMD3 RABGGTB NPHP4 TPD52L2 UBA6-DT SORBS1 ALDOC PABPC4 RPTOR PARP4 FPGT-TNNI3K PET117 PMPCA UQCC1 UCP2 DCP1A ZNF805 OPA1 CIAO3 MXD1 SNU13 ARHGEF17 ZNF639 SRSF11
TMBIM6 EXOSC5 TRPC4AP CTU2 CCDC191 ZSWIM1 SYNCRIP THADA RBM42 COQ9 PLK3 MRPL44 NDUFA10 HPD SIX5 SLTM DHRS7 JMJD4 DUS2 HAR1B SLC60A2 IWS1 EEF1AKMT2 SNHG6 DDA1
GOLPH3 TUBGCP3 NXF1 SEC31A EFCAB7 AKAP8L RMND5A ZNF770 UQCRH NFATC2IP RNFT2 LRRC59 EPG5 WAC GOT2 TLE3 LYRM4 ECE2 SH3BGR MARCHF6 FASTKD4 ESPL1 PIK3R2 SLC33A2 UBE2M
PSMD12 TRIAP1 RPL37 RASAL2 AAMP LENG1 SUCLG1 ZNF554 VCPKMT POMP PSMB6 MTERF3 TMED5 AKIRIN1 SRRD LSM10 RARS1 CISD1 AK2 DPP7 RHEBL1 TBL3 PPP4R3B TMEM41A ZNF148
CALM1 ZNF628 UBE2G2 ATP5ME FBXL18 UBQLN1 INPP5K U2AF1 MEI1 FAM168B MRPL49 MIR212 PRPF39 HNRNPK ANO8 MSTO1 DPH7 GSS LAS1L RELT CHSY1 SNHG10 STMN1 ZNF600 RFC1
SENP3-EIF4A1 RAB30 TIMM22 HLCS EPC1 NEK1 USPL1 SRP54 KCNK5 NT5DC3 SLC75A1 EIF4E2 ARL6IP1 HIC1 CCDC61 STIP1 MIR4683 PSMG3-AS1 PRKDC FAM162A SCAMP1 GPX1 LAMP1 IPO11 USP36
TMEM79 ABHD13 ZXDC DCTPP1 PSMB1 NUP54 SCAF4 MANEAL OR2L13 CLP1 NCOA4 NFX1 RAD1 ZDHHC24 NR6A1 CCZ1 FAN1 RDH14 METTL1 ZNRF2 ORMDL3 ZNF271P ZFP82 EMC2 RTN4IP1
METTL5 MIR3180-5 PARP1 ZNF296 SEC63 CDC73 PPIA LRRIQ3 TMEM14C THAP7-AS1 MTMR4 TCEANC CAMTA2 ZBTB11 MED11 ENGASE PURA MMADHC EIF2B4 MRM3 ARL5A SEMA6A RLF ERCC6L2-AS1 EXOSC9
HIGD2A GABPA ARMC5 ZNF771 NAPG LRCH4 EPHX2 MIR4651 PVT1 ZKSCAN1 SPCS1 ZNHIT6 ATP1B3 TUT1 FBL ARHGAP11A TXNDC9 XPNPEP3 SEC13 AP2A2 RPUSD2 CCND3 ADH5 MTHFD2 HIRIP3
DNAH10 MIR760 PRRC2C ZBTB24 THAP8 POLR2A IRF2BPL RPL10A TNIK ANKRD37 TRMT1 PHRF1 COA4 SNRPE GPR108 GPCPD1 FASN RBM33 FAM161B WDR31 STX18 TRIM77 PIP4P1 WDPCP SLC25A45
PCNT METTL18 ZDHHC6 ACO2 FBXW5 COA8 USP3 PHF5A DHX15 ZNF37A HNRNPUL1 RNASEH1-DT TMEM120A BMS1P4 LILRA4 FAM3C PSMA3-AS1 XPO6 CCDC88B IFNA1 GHITM PLBD2 TMEM160 XPO4 DDX51
TXNDC12 TRIP4 ALG6 DDX49 YEATS4 EDEM2 RASSF7 SUGT1P3 CENPF INO80B TAF11 COX8A EIF2S3 EEF2K SF3A3 ABCA17P MIR3936HG KPTN PDCD7 COX16 ZBTB48 JADE1 UBE2E2 HAUS3 SF3B5
HIGD1A NEAT1 SUPT5H ZNF767P ZNF480 FAM110B CASTOR1 PLEKHM3 ALKBH4 ZNF740 CIAPIN1 GMNN NIFK ACP1 GEMIN2 ZC3H10 GLI4 DDX55 GABPB2 SUGT1 NQO1 RMI1 ARV1 TEX22 SPPL2B
PMM2 MRPL39 RWDD1 RNF138 NDUFAF2 AP5Z1 CDK4 NECAP2 VPS13B FABP5P3 UFSP2 CD2BP2 INO80B-WBP1 PDCL3 SLC7A11 CALHM2 ANKRD16 CRACR2B TDP1 ANKHD1-EIF4EBP3 TM2D2 NCBP2 UBA52 VPS8 IKZF3
UXS1 PRPSAP1 ACADVL DSCC1 POR GLOD4 HLTF RPL27 CCDC18 DHX37 EI24 DMAP1 ENDOG RPS5 DCP1B UROS TRIM37 ZNF766 ZNF438 ZNF687 MNAT1 TNFSF13 FBXO4 NAA20 ELOA
IRAK1 ME1 CDCA2 NUP42 RNF13 ZNF324B XBP1 FDX2 INO80 MDH1 NME6 PIH1D2 DNAJB5 CHCHD7 PSPH ZNF124 ENTPD6 MRPS12 B4GALT7 TCHP ZNF57 CMTM3 U2SURP TIMM8B ZMYM5
PFKFB2 PRKAR1B RPF2 ATP5F1C CDADC1 KANSL2 MRPS15 KATNB1 FBXW8 NAT9 CEP63 WDR35 CHDH KAT5 CDK2AP2 TTLL4 CSPP1 PTGES3 ZNF28 FASTKD3 SSBP1 HTATIP2 MRPL21 TMEM208 RSF1
APTX QRFP ZNF749 SSU72 H4C15 TBXAS1 UCHL5 RPS6KB2 WDR5 TKFC RBM43 AGFG2 ZNF501 RBM45 MIR611 ATG14 PRMT7 MAP3K11 SS18L2 LRRC8D QTRT2 TFCP2 DFFB PAK2 MRPL20
EARS2 BBS5 MIB2 DYNC2I2 MYLK-AS1 CDK12 SLC52A2 FARSB SLC1A5 ZNF414 E2F4 FBXO22 ANK2 TMEM222 WDR18 TUSC2 ZBTB3 MBLAC2 HADHB PGLS FANCA TNPO2 ZNF789 ASB8 TMEM102
HNRNPUL2-BSCL2 ATP6V1H PDCD5 RASGRP1 DRG2 ADRB2 MAP4 TSPAN4 POLG FIGNL1 SLC16A3 ZNF195 DNMT3A SLC9B1 MICALL1 SYCP2L RBM17 NUP214 DLD IMP4 STAT6 TNFRSF10D TMEM42 SETD6 GNG5
SCO1 MRPL55 USP14 GSK3A TRAPPC2B INTS12 ISOC2 CRY2 SPRYD4 TRMT44 NCBP1 HSD17B12 IL12A INO80E IL4I1 RPN1 EIPR1 EXOSC2 GEMIN8 NHLRC3 STX18-AS1 TSFM PLEKHA8P1 KLHL17 MIR4453
TMEM231 FNTA SFR1 PNPO NOP14 CDK5RAP1 STK36 SART1 RAB11FIP2 LRRC57 VAC14 NUP58 DDIT4 ADAM17 ATP6V0B PHF14 KIF9 RELA MIR564 NUDT1 FBXW2 SLC7A5P2 ENTR1 RPE EMG1
HP1BP3 TFPT DTYMK ATP1A1-AS1 CHMP4B TRAPPC10 ATP13A2 KAT2A MRPL58 UNC93B1 TMEM97 KDM3B PMS1 PPP1R13L POLR2H RPL23AP7 WASHC5 MED10 CEP192 DUS4L IRF8 TEFM RFXAP PTPRCAP ZNF593
ZC3H8 DNAJC3 RRS1 NUP205 FTSJ3 MCOLN1 E4F1 MTCH1 AARS2 TAMM41 FCHO1 CTNNB1 KIF23 RBM4B MFSD12 CCAR1 TVP23B MCM4 VASP ACP2 EIF4EBP3 JAK2 FMNL3 EXOSC3 ABT1
HBS1L ZNF207 RGS10 RPL35A TCTN2 ATAD2 TRMT13 SLC35E2A NLRX1 NR2C1 ZNF140 GABPB1 SSNA1 ING5 TMEM131 SUZ12 SENP3 RINT1 NUTF2 DENND4A FARSA KDM6A GOPC ZNF180 NDUFS1
ZSWIM7 CYB561A3 TBL1X ZSWIM3 ZNF141 PDS5A LARS2 CLPB SNX19 PCBD2 MRPL37 RNF11 BAG4 MRPL45P2 ANKHD1 RRP1B PCNA INTS5 DCTN5 HNRNPA0 TYK2 NDUFS7 CD55 VPS18 ERCC6L
CARMIL2 NAA15 CCDC121 ANKRD39 VTA1 ALDH5A1

Experiment (factor, cell type, genome): MYC GM12878 HG19
